Organism: Homo sapiens
Source: Human Phenotype Ontology gene annotations
Further genes annotated only to more specific terms: 1230

Genes with this phenotype in their diseases (1):
- ZEB2 (zinc finger E-box binding homeobox 2): Mowat-Wilson syndrome due to a ZEB2 point mutation (ORPHA:261552, occasional)

Phenotype: Abnormal jaw morphology
A structural anomaly of the jaw, the bony structure of the mouth that consists of the mandible and the maxilla.
Identifier: HP:0030791
Parent terms: is a Abnormal facial skeleton morphology
Child terms with annotated genes: Abnormal mandible morphology (1169); Abnormal maxilla morphology (155); Jaw swelling (2); Jaw contracture (1); Central giant cell lesion of the jaw (1)
